Organism: Mus musculus
Source: Enrichr library MGI Mammalian Phenotype Level 4 2024
Set type: genes associated with a phenotype
Resource: http://www.informatics.jax.org/

Genes (66):
Abca4, Fggy, Gli3, Ushbp1, Xbp1, Gramd2a, Pole3, T, Tcf7l2, Sirt3, Dyrk2, Dscc1, Rpl10a, Setd5, Lrp6, Lyplal1, Tbx6, Enpp1, Fgf20, Ttc28, Mesp2, Meox1, Spred1, Ppp1r42, Nrarp,
Fbrsl1, Hes7, Rps7, Rnf168, Lfng, Mecom, Rpl38, Fbn2, Zscan2, Mycn, Tmem248, Dnase1l2, Arpc1b, Cpap, Gna11, Vangl2, Psen1, Sel1l, Bptf, Cbx5, Il12a, Scn3b, Asxl1, Fkbp8, Pdss2,
Dhrs3, Fgfr2, Dll3, Tcof1, Gyg1, Flnb, Lrig1, Acvr1, Os9, Selenon, Kat14, Wnt5a, Fgf9, Slc29a1, Ube2g1, Wdr37

Set: Vertebral Fusion MP:0004609
